Organism: Homo sapiens
Source: miEAA, MNDR precursor

microRNAs (522):
hsa-let-7a-1, hsa-let-7a-2, hsa-let-7a-3, hsa-let-7b, hsa-let-7c, hsa-let-7d, hsa-let-7e, hsa-let-7f-1, hsa-let-7f-2, hsa-let-7g, hsa-let-7i, hsa-mir-1-1, hsa-mir-1-2, hsa-mir-100, hsa-mir-101-1, hsa-mir-101-2, hsa-mir-103a-1, hsa-mir-103a-2, hsa-mir-103b-1, hsa-mir-103b-2, hsa-mir-105-1, hsa-mir-105-2, hsa-mir-106a, hsa-mir-106b, hsa-mir-10a,
hsa-mir-10b, hsa-mir-1179, hsa-mir-1181, hsa-mir-1183, hsa-mir-1202, hsa-mir-1207, hsa-mir-122, hsa-mir-1224, hsa-mir-1227, hsa-mir-1228, hsa-mir-1229, hsa-mir-1231, hsa-mir-1233-1, hsa-mir-1233-2, hsa-mir-1234, hsa-mir-124-1, hsa-mir-124-2, hsa-mir-124-3, hsa-mir-1245a, hsa-mir-1245b, hsa-mir-1246, hsa-mir-1249, hsa-mir-1256, hsa-mir-1258, hsa-mir-125a,
hsa-mir-125b-1, hsa-mir-125b-2, hsa-mir-126, hsa-mir-1260a, hsa-mir-1266, hsa-mir-127, hsa-mir-1271, hsa-mir-1273c, hsa-mir-1275, hsa-mir-128-1, hsa-mir-128-2, hsa-mir-1285-1, hsa-mir-1285-2, hsa-mir-1286, hsa-mir-129-1, hsa-mir-129-2, hsa-mir-1290, hsa-mir-1293, hsa-mir-1296, hsa-mir-1297, hsa-mir-1299, hsa-mir-1301, hsa-mir-1302-1, hsa-mir-1302-2, hsa-mir-1302-3,
hsa-mir-1302-4, hsa-mir-1302-5, hsa-mir-1302-6, hsa-mir-1302-7, hsa-mir-1302-8, hsa-mir-1303, hsa-mir-1305, hsa-mir-130a, hsa-mir-130b, hsa-mir-132, hsa-mir-1322, hsa-mir-1323, hsa-mir-133a-1, hsa-mir-133a-2, hsa-mir-133b, hsa-mir-134, hsa-mir-135a-1, hsa-mir-135a-2, hsa-mir-135b, hsa-mir-136, hsa-mir-138-1, hsa-mir-138-2, hsa-mir-139, hsa-mir-140, hsa-mir-141,
hsa-mir-142, hsa-mir-143, hsa-mir-144, hsa-mir-145, hsa-mir-1469, hsa-mir-146a, hsa-mir-146b, hsa-mir-1471, hsa-mir-147a, hsa-mir-147b, hsa-mir-148a, hsa-mir-148b, hsa-mir-149, hsa-mir-150, hsa-mir-151a, hsa-mir-151b, hsa-mir-152, hsa-mir-153-1, hsa-mir-153-2, hsa-mir-154, hsa-mir-155, hsa-mir-15a, hsa-mir-15b, hsa-mir-16-1, hsa-mir-16-2,
hsa-mir-17, hsa-mir-181a-1, hsa-mir-181a-2, hsa-mir-181b-1, hsa-mir-181b-2, hsa-mir-181c, hsa-mir-181d, hsa-mir-182, hsa-mir-1827, hsa-mir-183, hsa-mir-184, hsa-mir-185, hsa-mir-186, hsa-mir-187, hsa-mir-188, hsa-mir-18a, hsa-mir-18b, hsa-mir-1909, hsa-mir-190a, hsa-mir-190b, hsa-mir-191, hsa-mir-1915, hsa-mir-192, hsa-mir-193a, hsa-mir-193b,
hsa-mir-194-1, hsa-mir-194-2, hsa-mir-195, hsa-mir-196a-1, hsa-mir-196a-2, hsa-mir-196b, hsa-mir-197, hsa-mir-199a-1, hsa-mir-199a-2, hsa-mir-199b, hsa-mir-19a, hsa-mir-19b-1, hsa-mir-19b-2, hsa-mir-200a, hsa-mir-200b, hsa-mir-200c, hsa-mir-202, hsa-mir-203a, hsa-mir-204, hsa-mir-205, hsa-mir-206, hsa-mir-208a, hsa-mir-208b, hsa-mir-20a, hsa-mir-20b,
hsa-mir-21, hsa-mir-210, hsa-mir-211, hsa-mir-2110, hsa-mir-212, hsa-mir-214, hsa-mir-215, hsa-mir-216a, hsa-mir-216b, hsa-mir-217, hsa-mir-218-1, hsa-mir-218-2, hsa-mir-22, hsa-mir-221, hsa-mir-222, hsa-mir-223, hsa-mir-224, hsa-mir-2355, hsa-mir-23a, hsa-mir-23b, hsa-mir-24-1, hsa-mir-24-2, hsa-mir-25, hsa-mir-26a-1, hsa-mir-26a-2,
hsa-mir-26b, hsa-mir-27a, hsa-mir-27b, hsa-mir-28, hsa-mir-2861, hsa-mir-296, hsa-mir-297, hsa-mir-298, hsa-mir-299, hsa-mir-29a, hsa-mir-29b-1, hsa-mir-29b-2, hsa-mir-29c, hsa-mir-300, hsa-mir-301a, hsa-mir-301b, hsa-mir-302a, hsa-mir-302b, hsa-mir-302c, hsa-mir-302d, hsa-mir-302e, hsa-mir-302f, hsa-mir-30a, hsa-mir-30b, hsa-mir-30c-1,
hsa-mir-30c-2, hsa-mir-30d, hsa-mir-30e, hsa-mir-31, hsa-mir-3130-1, hsa-mir-3130-2, hsa-mir-3148, hsa-mir-3151, hsa-mir-3179-1, hsa-mir-3179-2, hsa-mir-3179-3, hsa-mir-3186, hsa-mir-3196, hsa-mir-32, hsa-mir-320b-1, hsa-mir-320b-2, hsa-mir-320c-1, hsa-mir-320c-2, hsa-mir-320d-1, hsa-mir-320d-2, hsa-mir-320e, hsa-mir-323a, hsa-mir-323b, hsa-mir-324, hsa-mir-325,
hsa-mir-326, hsa-mir-328, hsa-mir-329-1, hsa-mir-329-2, hsa-mir-330, hsa-mir-331, hsa-mir-335, hsa-mir-337, hsa-mir-338, hsa-mir-339, hsa-mir-33a, hsa-mir-33b, hsa-mir-340, hsa-mir-342, hsa-mir-345, hsa-mir-346, hsa-mir-34a, hsa-mir-34b, hsa-mir-34c, hsa-mir-361, hsa-mir-362, hsa-mir-363, hsa-mir-365a, hsa-mir-365b, hsa-mir-367,
hsa-mir-369, hsa-mir-370, hsa-mir-371a, hsa-mir-372, hsa-mir-373, hsa-mir-374a, hsa-mir-374b, hsa-mir-375, hsa-mir-376a-1, hsa-mir-376a-2, hsa-mir-376b, hsa-mir-376c, hsa-mir-377, hsa-mir-378a, hsa-mir-378b, hsa-mir-378c, hsa-mir-378d-1, hsa-mir-378d-2, hsa-mir-378e, hsa-mir-378f, hsa-mir-378g, hsa-mir-378h, hsa-mir-378i, hsa-mir-379, hsa-mir-382,
hsa-mir-383, hsa-mir-384, hsa-mir-3940, hsa-mir-409, hsa-mir-410, hsa-mir-411, hsa-mir-421, hsa-mir-422a, hsa-mir-423, hsa-mir-424, hsa-mir-425, hsa-mir-4257, hsa-mir-429, hsa-mir-4306, hsa-mir-431, hsa-mir-432, hsa-mir-433, hsa-mir-448, hsa-mir-449a, hsa-mir-449b, hsa-mir-449c, hsa-mir-450a-1, hsa-mir-450a-2, hsa-mir-450b, hsa-mir-451a,
hsa-mir-451b, hsa-mir-452, hsa-mir-454, hsa-mir-455, hsa-mir-483, hsa-mir-484, hsa-mir-485, hsa-mir-487a, hsa-mir-487b, hsa-mir-488, hsa-mir-489, hsa-mir-490, hsa-mir-491, hsa-mir-492, hsa-mir-493, hsa-mir-494, hsa-mir-495, hsa-mir-497, hsa-mir-498, hsa-mir-499a, hsa-mir-499b, hsa-mir-500a, hsa-mir-500b, hsa-mir-501, hsa-mir-502,
hsa-mir-503, hsa-mir-504, hsa-mir-505, hsa-mir-506, hsa-mir-507, hsa-mir-508, hsa-mir-509-1, hsa-mir-509-2, hsa-mir-509-3, hsa-mir-510, hsa-mir-512-1, hsa-mir-512-2, hsa-mir-513a-1, hsa-mir-513a-2, hsa-mir-513b, hsa-mir-513c, hsa-mir-514a-1, hsa-mir-514a-2, hsa-mir-514a-3, hsa-mir-515-1, hsa-mir-515-2, hsa-mir-516a-1, hsa-mir-516a-2, hsa-mir-516b-1, hsa-mir-516b-2,
hsa-mir-517a, hsa-mir-517c, hsa-mir-518a-1, hsa-mir-518a-2, hsa-mir-518b, hsa-mir-518c, hsa-mir-518e, hsa-mir-518f, hsa-mir-519a-1, hsa-mir-519a-2, hsa-mir-519b, hsa-mir-519c, hsa-mir-519d, hsa-mir-519e, hsa-mir-520a, hsa-mir-520b, hsa-mir-520c, hsa-mir-520d, hsa-mir-520e, hsa-mir-520f, hsa-mir-520g, hsa-mir-520h, hsa-mir-521-1, hsa-mir-521-2, hsa-mir-522,
hsa-mir-523, hsa-mir-524, hsa-mir-525, hsa-mir-526a-1, hsa-mir-526a-2, hsa-mir-526b, hsa-mir-527, hsa-mir-532, hsa-mir-539, hsa-mir-542, hsa-mir-544a, hsa-mir-544b, hsa-mir-548a-1, hsa-mir-548a-2, hsa-mir-548a-3, hsa-mir-548b, hsa-mir-548c, hsa-mir-548d-1, hsa-mir-548d-2, hsa-mir-550a-1, hsa-mir-550a-2, hsa-mir-550a-3, hsa-mir-550b-1, hsa-mir-550b-2, hsa-mir-551a,
hsa-mir-552, hsa-mir-557, hsa-mir-561, hsa-mir-564, hsa-mir-567, hsa-mir-569, hsa-mir-570, hsa-mir-571, hsa-mir-572, hsa-mir-574, hsa-mir-575, hsa-mir-577, hsa-mir-583, hsa-mir-584, hsa-mir-591, hsa-mir-592, hsa-mir-593, hsa-mir-595, hsa-mir-596, hsa-mir-598, hsa-mir-599, hsa-mir-601, hsa-mir-602, hsa-mir-603, hsa-mir-605,
hsa-mir-608, hsa-mir-610, hsa-mir-612, hsa-mir-614, hsa-mir-615, hsa-mir-616, hsa-mir-617, hsa-mir-621, hsa-mir-622, hsa-mir-624, hsa-mir-625, hsa-mir-628, hsa-mir-629, hsa-mir-630, hsa-mir-632, hsa-mir-633, hsa-mir-636, hsa-mir-637, hsa-mir-638, hsa-mir-640, hsa-mir-642a, hsa-mir-642b, hsa-mir-646, hsa-mir-647, hsa-mir-648,
hsa-mir-650, hsa-mir-652, hsa-mir-655, hsa-mir-657, hsa-mir-658, hsa-mir-659, hsa-mir-660, hsa-mir-661, hsa-mir-663b, hsa-mir-668, hsa-mir-671, hsa-mir-675, hsa-mir-7-1, hsa-mir-7-2, hsa-mir-7-3, hsa-mir-708, hsa-mir-711, hsa-mir-718, hsa-mir-744, hsa-mir-758, hsa-mir-760, hsa-mir-765, hsa-mir-766, hsa-mir-767, hsa-mir-873,
hsa-mir-874, hsa-mir-885, hsa-mir-9-1, hsa-mir-9-2, hsa-mir-9-3, hsa-mir-922, hsa-mir-92a-1, hsa-mir-92a-2, hsa-mir-92b, hsa-mir-93, hsa-mir-933, hsa-mir-938, hsa-mir-941-1, hsa-mir-941-3, hsa-mir-941-4, hsa-mir-942, hsa-mir-944, hsa-mir-95, hsa-mir-96, hsa-mir-98, hsa-mir-99a, hsa-mir-99b

microRNA set: Kidney cancer
